Organism: Xenopus laevis
Source: Gene Ontology annotations
Aspect: cellular component
Evidence codes: IEA electronic annotation; ISS sequence or structural similarity

Genes annotated directly (4):
- mms19.L: part of, ISS; IEA
- ciao2b.L: part of, IEA
- ciao2b.S: part of, IEA
- ciao1.S: part of, IEA

GO term: cytosolic [4Fe-4S] assembly targeting complex
A protein complex capable of condensing two 2Fe-2S clusters into one 4Fe-4S center in the cytoplasm and nucleus. In humans it consists of MMS19, CIAO1, CIAO2A/CIAO2B, CIAO3. MMS19, CIAO1 and CIAO2A/CIAO2B form a tight 'core' complex, whereas CIAO3 is an 'external' component of this complex.
Identifier: GO:0097361
Synonyms: CIA targeting complex
Parent terms: is a intracellular protein-containing complex; is a iron-sulfur cluster assembly complex
